Organism: Homo sapiens
Source: Rat Genome Database Pathway Ontology annotations
Evidence codes: EXP inferred from experiment

Genes annotated directly: EXP from SMPDB (37):
APRT, IMPDH1, GUCY1A2, ATIC, ENTPD8, GUK1, ADSS2, GMPR, NUDT2, PFAS, GDA, ENTPD5, PDE4D, PAICS, AMPD1, PRPS1L1, NT5C2, DGUOK, NME6, PPAT, AK1, ADCY10, ADSL, XDH, RRM1,
RRM2, ADA, HPRT1, GART, PDE10A, ATAD1, TXN, ITPA, PNP, GUCY1B1, GMPS, NUDT5

Pathway: purine nucleoside phosphorylase deficiency pathway
A rather rare autosomal recessive immunodeficiency resulting from decreased T-cell function. Disruption of purine nucleoside phosphorylase results in an altered purine salvage pathway.
Identifier: PW:0001777
Synonyms: deficiency of inosine phosphorylase pathway; PNP deficiency pathway
Parent terms: is a inborn error of purine-pyrimidine metabolism pathway
